microRNA set: RP11-335O4.3
Species: Homo sapiens
Database: miEAA, NPInter precursor

microRNAs (2):
hsa-mir-181c hsa-mir-181d
